Organism: Mus musculus
Source: miEAA, miRPathDB GO Biological process mature

microRNAs (1):
mmu-miR-3093-3p

microRNA set: lipid catabolic process
